Thyroid Dyshormonogenesis 1
Homo sapiens, DisGeNET, all sources

UMLS: C1848805
Class: Disease or Syndrome

Score 0.3 or more (6):
SLC5A5 TPO TG DUOX2 IYD DUOXA2
